# Pili torti

Organism: Homo sapiens
Source: Enrichr library Rare Diseases AutoRIF Gene Lists
Set type: genes associated with a disease
Resource: https://amp.pharm.mssm.edu/geneshot/

Genes (17):
ASL, ATP7A, BCS1L, CA2, CDH3, CSK, GJB2, GJB3, GJB6, HP, LAT, MAL, NECTIN1, PALM, PORCN, RAN, SPINK5
